# protein phosphatase type 2A complex

Organism: Candida parapsilosis CDC317
Source: Gene Ontology annotations
Aspect: cellular component
Evidence codes: IEA electronic annotation

A protein complex that has protein serine/threonine phosphatase activity that is polycation-stimulated (PCS), being directly stimulated by protamine, polylysine, or histone H1; it constitutes a subclass of several enzymes activated by different histones and polylysine, and consists of catalytic, scaffolding, and regulatory subunits. The catalytic and scaffolding subunits form the core enzyme, and the holoenzyme also includes the regulatory subunit.

Genes annotated directly (1):
- RTS1 (protein phosphatase 2A regulatory subunit): part of, IEA

Identifier: GO:0000159
Synonyms: PP2A complex
Parent terms: is a protein serine/threonine phosphatase complex
